Organism: Homo sapiens
Source: Harmonizome
curated annotations of genes with biological processes

toll-like receptor TLR1:TLR2 signaling pathway: SCIMP
  A series of molecular signals initiated by the binding of a heterodimeric TLR1:TLR2 complex to one of it's physiological ligands, followed by transmission of the signal by the activated receptor, and ending with regulation of a downstream cellular process, e.g. transcription. (Gene Ontology, GO_0038123)
positive regulation of G2/MI transition of meiotic cell cycle: CDC25A, CDC25B, CDC25C
negative regulation of metaphase/anaphase transition of cell cycle: FBXO5, MOCOS, USP44
  Any process that stops, prevents or reduces the frequency, rate or extent of metaphase/anaphase transition of cell cycle. (Gene Ontology, GO_1902100)
regulation of secretion of lysosomal enzymes: NR1H3
  Any process that modulates the rate, frequency or extent of secretion of lysosomal enzymes, the controlled release of lysosomal enzymes by a cell. (Gene Ontology, GO_0090182)
traversing start control point of mitotic cell cycle: CDC6, CDK10, MTBP
  A cell cycle process by which a cell commits to entering S phase via a positive feedback mechanism between the regulation of transcription and G1 CDK activity. (Gene Ontology, GO_0007089)
protein targeting to lysosome involved in chaperone-mediated autophagy: CLU, HSPA8, LAMP2
thyroid hormone receptor signaling pathway: MBD4, THRA, THRB
protein targeting to Golgi apparatus: GOLPH3, GOLPH3L, ZDHHC15
TIRAP-dependent toll-like receptor 4 signaling pathway: TIRAP
  Any series of molecular signals generated as a consequence of binding to a toll-like receptor 4 where the TIRAP/MAL adaptor mediates transduction of the signal. Toll-like 4 receptors are pattern recognition receptors that bind bacterial lipopolysaccharide (LPS) to initiate an innate immune response. (Gene Ontology, GO_0035665)
negative regulation of mesenchymal to epithelial transition involved in metanephros morphogenesis: STAT1
  Any process that decreases the rate, frequency or extent of the transition where a mesenchymal cell establishes apical/basolateral polarity,forms intercellular adhesive junctions, synthesizes basement membrane components and becomes an epithelial cell that will contribute to the shaping of the metanephros. (Gene Ontology, GO_0003340)
regulation of metaphase/anaphase transition of meiotic cell cycle: MOCOS, ZWINT
  Any process that modulates the frequency, rate or extent of metaphase/anaphase transition of meiotic cell cycle. (Gene Ontology, GO_1902102)
TRAM-dependent toll-like receptor 4 signaling pathway: PRKCE, RAB11FIP2, TMED7-TICAM2
  Any series of molecular signals generated as a consequence of binding to a toll-like receptor 4 where the TRAM adaptor mediates transduction of the signal. Toll-like 4 receptors are pattern recognition receptors that bind bacterial lipopolysaccharide (LPS) to initiate an innate immune response. (Gene Ontology, GO_0035669)
germline cell cycle switching, mitotic to meiotic cell cycle: MEIOC, YTHDC2
  The process in which a germline cell switches cell cycle mode from mitotic to meiotic division. (Gene Ontology, GO_0051729)
negative regulation of mitotic cell cycle, embryonic: CTNNB1, FZD9
  Any process that stops, prevents or reduces the rate or extent of progression through the embryonic mitotic cell cycle. (Gene Ontology, GO_0045976)
negative regulation of meiotic cell cycle phase transition: MOCOS, PDIK1L, PKMYT1, STK35
  Any process that stops, prevents or reduces the frequency, rate or extent of meiotic cell cycle phase transition. (Gene Ontology, GO_1901994)
positive regulation of meiotic cell cycle phase transition: CDC25A, CDC25B, CDC25C
vesicle targeting, trans-Golgi to periciliary membrane compartment: CEP19
negative regulation of mitotic chromosome condensation: BAZ1B, SMARCA5
protein targeting to vacuole involved in autophagy: CLU, HSPA8, IRGM, LAMP2, SMURF1, SQSTM1
positive regulation of mitotic cell cycle, embryonic: LOC102724023
  Any process that activates or increases the frequency, rate or extent of progression through the embryonic mitotic cell cycle. (Gene Ontology, GO_0045977)
cell cycle switching, mitotic to meiotic cell cycle: MEIOC, RBM46, YTHDC2
  The process in which a cell switches cell cycle mode from mitotic to meiotic division. (Gene Ontology, GO_0051728)
negative regulation of G2/MI transition of meiotic cell cycle: PDIK1L, PKMYT1, STK35
positive regulation of lysosomal membrane permeability: LAPTM5
  Any process that increases the frequency, rate or extent of the passage or uptake of molecules by the lysosomal membrane. (Gene Ontology, GO_0097214)
negative regulation of epithelial to mesenchymal transition involved in endocardial cushion formation: TGFB2
response to mitotic cell cycle checkpoint signaling: APAF1
  A process that acts directly to delay or stop progression through the cell cycle in response to signals generated as a result of mitotic cell cycle checkpoint signaling; contributes to a mitotic cell cycle checkpoint. (Gene Ontology, GO_0072414)
toll-like receptor 7 signaling pathway: PIK3AP1, SCIMP, TLR7, UNC93B1
  Any series of molecular signals generated as a consequence of binding to toll-like receptor 7. (Gene Ontology, GO_0034154)
regulation of high-density lipoprotein particle assembly: ABCA1
  Any process that modulates the frequency, rate, or extent of high-density lipoprotein particle assembly. High-density lipoprotein particle assembly is the aggregation and arrangement of proteins and lipids to form a high-density lipoprotein particle. (Gene Ontology, GO_0090107)
TIRAP-dependent toll-like receptor signaling pathway: TIRAP
  Any series of molecular signals generated as a consequence of binding to a toll-like receptor where the TIRAP/MAL adaptor mediates transduction of the signal. Toll-like receptors directly bind pattern motifs from a variety of microbial sources to initiate innate immune response. (Gene Ontology, GO_0035664)
regulation of protein localization to presynapse: DVL1, WNT7A
regulation of protein localization to endosome: ANKRD13A

Collection: GO Biological Process Annotations 2025
